Organism: Homo sapiens
Source: Enrichr library Elsevier Pathway Collection
Set type: genes taking part in a curated pathway
Resource: http://www.transgene.ru/disease-pathways/

Genes (13):
- AQP1 (aquaporin 1 (Colton blood group))
- ARHGEF1 (Rho guanine nucleotide exchange factor 1)
- ARHGEF12 (Rho guanine nucleotide exchange factor 12)
- EDN1 (endothelin 1)
- EDNRA (endothelin receptor type A)
- EDNRB (endothelin receptor type B)
- FARP1 (FERM, ARH/RhoGEF and pleckstrin domain protein 1)
- GNA11 (G protein subunit alpha 11)
- GNA13 (G protein subunit alpha 13)
- MARCKS (myristoylated alanine rich protein kinase C substrate)
- NOS3 (nitric oxide synthase 3)
- RHOA (ras homolog family member A)
- ROCK1 (Rho associated coiled-coil containing protein kinase 1)

Set: Trabecular Meshwork and Schlemm's Canal Endothelial Cell Volume and Contractility
